Organism: Homo sapiens
Source: MSigDB 2026.2.Hs, GO biological process

Members (30):
BLM, TRPV1, SLC1A3, TRPA1, SLC1A1, CASP6, CCNA2, CASP3, SLC8A1, CASQ2, CASP7, RYR2, CACNA1S, MDM2, PPP1R1B, ACOD1, RYR3, CRHBP, NEDD8, SLC1A2, TGM2, SPIDR, RAD51, OPRM1, GSTM2,
RYR1, SLC34A1, ADCY8, PPP1R9B, HTR1B

Gene set: GOBP_CELLULAR_RESPONSE_TO_ALKALOID
cellular response to alkaloid
Exact source: GO:0071312
